Organism: Homo sapiens
Source: ScType database
Tissue: Spleen

Expressed markers (15):
ACSBG1, CTA-363E6.6, CTA-392E5.1, EIF5AP2, GYPA, HDC, MIR144, PLPP4, PRSS57, RP11-146I2.1, RP5-964N17.1, SLC25A21, SLC2A14, SLC4A1, TESMIN

Cell type: Erythroblasts, Spleen
